Organism: Caenorhabditis elegans
Source: Gene Ontology annotations
Aspect: molecular function
Evidence codes: IBA biological aspect of ancestor

Genes annotated directly (2):
- ufc-1 (Ubiquitin-fold modifier-conjugating enzyme 1): enables, IBA
- ufl-1 (E3 UFM1-protein ligase 1 homolog): enables, IBA

GO term: UFM1 transferase activity
Catalysis of the transfer of UFM1 from one protein to another via the reaction X-UFM1 + Y = Y-UFM1 + X, where both X-UFM1 and Y-UFM1 are covalent linkages.
Identifier: GO:0071568
Parent terms: is a ubiquitin-like protein transferase activity
Child terms with annotated genes: UFM1 conjugating enzyme activity (1); UFM1 ligase activity (1)
